Organism: Homo sapiens
Source: Harmonizome dataset DisGeNET Gene-Disease Associations
Set type: disease
Association: gene-disease associations curated from genetic association studies
Measurement: genetic association by data aggregation from genome-wide association and other genetic association studies

Genes (153):
IL1B, CCND3, HCK, BCL2, PTPRC, PLCG2, TNFSF11, MYOM2, MAPK8IP2, ACSBG1, SMUG1, NOS2, IL2RA, UCHL5, MYD88, MAPK3, BACH2, EGLN1, CD40LG, MTOR, GLI2, NOS1, CD79B, SLC35B2, CRP,
KRT20, PIK3CD, LOC102723407, TCL1A, SPIB, AICDA, XPO1, LPL, AURKA, BLM, TNFSF10, CDKN2A, PIK3CB, NAMPT, PIK3CA, NCAM1, BLNK, TP53, XBP1, EGLN3, USP14, CXCL13, SPI1, POU2AF1, ZAP70,
MS4A1, BCL9, BCL6, CD70, CD79A, CD40, ARID1A, FCGR3A, EFNB2, VEGFA, CD6, MAPK14, AKT1, POU2F1, CD274, MAPK1, KIT, BSG, TNF, POU2F2, CTRL, MYC, IRAK4, HAS1, SLC28A1,
POLDIP2, MMP8, TNFSF13B, TNFRSF13B, IL6, MCL1, PXN, SERPING1, VWF, GRAP2, CD200, ISG20, RAF1, RAPH1, ANP32B, ITGA4, PRIMA1, HMMR, HDAC9, STAT5B, PAX5, STAT5A, ITGAM, LAPTM5, TNFRSF8,
TNFRSF13C, TP73, CD27, IRAK1, EXOC2, CBL, TNFSF13, CD19, TNFAIP3, SYK, ZHX2, CTNNB1, PIK3CG, IGH, IBTK, STOML2, CXCR4, NOTCH2, HAS2, LEF1, AHSA1, IL4R, ADAMTS13, CCND1, CCL3,
AIMP2, IRF4, TLR7, SOAT1, CD38, CLEC12A, CRK, ARHGAP24, LOC102724971, CXCL12, TCL1B, ANXA5, FCER2, SDC1, CD52, IL4, BTK, COLEC10, HCLS1, MALT1, ANPEP, PRKCD, BCR, BRAF, CD22,
RNF19A, IL10, FGFR3

Gene set: Waldenstrom Macroglobulinemia
A malignant monoclonal gammopathy characterized by a high level of an IgM monoclonal protein. (Human Phenotype Ontology, HP_0005508)
Link: https://www.disgenet.org/browser/0/1/0/C0024419
